Organism: Homo sapiens
Source: ChEA3 tissue library, breast
Content: genes co-expressed with the factor in samples of this tissue

Co-expressed genes (300):
ZNF33A PHC3 ZBTB37 SENP6 ZNF518A MCM9 BRWD1 ATAD2B ALMS1 SH3YL1 PATJ MGA N4BP2L2 KLHL24 ZFP62 MDM4 TOGARAM1 PTPN4 ARID2 CEP192 DMXL1 BIRC6 SPICE1 UBN2 SYNJ2BP
THADA DENND4C ZKSCAN1 PDS5B ZNF117 STX17 XRN1 USF3 PPM1A PCMTD2 ZNF84 ZC3H11A ZDHHC21 SECISBP2 PCMTD1 SCAF11 ZMYM2 CEP350 ZNF91 CHD6 TRIQK RP11-1023L17.1 ZNF451 MBTD1 ZNF254
ELK4 ZNF140 RALGAPA1 HELZ FBXL4 CHURC1 PEX1 HEATR5B ZNF12 ZC3H6 EPS15 SPOPL ZNF148 RO60 RANBP17 CCSER1 INO80D RBM12B SMIM14 ZNF260 GK5 REV3L LRBA NOTCH2NLA USP37
ERCC6L2 TTC3 KCTD18 RNF115 DDX6 ZNF564 ZNF280D NPHP3 ASH1L DOP1A HERC1 ZBTB41 USP34 AFTPH DDX17 ZNF124 MAP3K2 POLI TMED8 NEBL SLC44A1 SYNE2 SF3B1 SETDB1 KANSL1L
ATG2B ABCA5 ZNF24 ALG10B VPS13B ZNF75D DNAH14 DCP2 EIF4B SHPRH VPS13A CCNT2 XIAP PHF3 ERV3-1 ZNF510 ZFYVE16 ZNF277 ZNF514 SETX RBAK ZBED6 TBC1D5 PPM1L DYRK1A
ZNF138 ALG13 DMXL2 CCDC14 TRPM7 ZNF250 BAGE2 RIF1 ZNF292 SP3 ZNF736 ZNF627 ATF7IP2 PRR14L ZNF641 TRIP11 ZNF708 ZFP14 STAM2 BCLAF1 MON2 ARB2A ZMYND11 DMTF1 DOCK1
RP11-553D4.2 ZNF594 SCAF8 PGGT1B CREB1 NR2C2 ARSG MED13 ARHGAP12 DICER1 KLHL28 HBP1 NRIP1 LRRC37A16P TAS2R64P RABGAP1L VPS8 ZNF460 STAG1 ZNF252P NAPEPLD ZFP30 ZNF761 MBD5 MYO9A
GTF2IRD2B INTS6 TSGA10 PEX13 DZIP3 RNF169 DGKH OMA1 EXOC6 TLK2 SNX13 TET2 ZNF572 SACK1B SMG1 ICE2 ANKAR TULP4 WDR5B SETMAR THUMPD1 SP1 HACE1 TPTE2P5 CFAP206
PHACTR2 DHX40 DMAC2L ERBB4 SLC25A36 ZNF789 ABI2 DCAF16 ZNF37BP DCUN1D1 MBNL3 ZNF680 EPB41L5 TC2N RP11-274B21.1 RSBN1L SAR1B SPG11 STXBP3 OCLN REV1 PLCG2 MATR3 ITPR2 USP6NL
LRIG2 RNF13 B3GALT2 SHANK2 TBL1XR1 AC024560.3 PHIP EPM2AIP1 TAS2R30 ACAP2 BPTF LRRC37A2 ZNF780B ZNF141 FNIP1 BMS1P1 ICA1 ZNF525 MARCHF7 CASP8AP2 WWOX AC092881.1 ZNF43 NBEA RP11-382A20.3
FUT9 DPY19L3 ATP9A ATF7IP RP3-382I10.7 ETNK1 RP11-437B10.1 ZNF507 RP11-33B1.1 ATRX DCDC2 GABPB2 KMT5B ATR DENND11 GPHRB ZNG1A PPP6R3 TMEM260 ZNF107 GAPVD1 BAZ2B ZNF322 ATOSA ARSD
SETDB2 ZNF160 ZBTB1 ZNF253 GRHL1 MBOAT1 ZNF623 TAF1 TIA1 BMPR1A CASTOR3P ARNT AKAP9 TIMM9P2 MOB1A ZNF195 MGAT4A GNAQ ATP8A1 CTD-2245F17.3 C2orf15 SENP7 DNAJB14 ADGRV1 C2orf68

Transcription factor: ZNF33B (zinc finger protein 33B)
